MHC class I protein complex assembly
Rattus norvegicus, Gene Ontology annotations

The aggregation, arrangement and bonding together of a set of components to form an MHC class I protein complex. Class I here refers to classical class I molecules.

Identifier: GO:0002397
Parent terms: is a MHC protein complex assembly
Child terms with annotated genes: peptide antigen assembly with MHC class I protein complex (6)
Aspect: biological process
Evidence codes: IEP expression pattern

Genes annotated directly (1):
- Tapbp (TAP binding protein): involved in, IEP PMID:12407112

Further genes annotated to more specific terms (5):
B2m, Calr, Pdia3, RT1-CE16, Tapbpl
